Factor: HNF1B (HNF1 homeobox B)
Species: Homo sapiens
Database: ChIP-Atlas target genes
Method: ChIP-seq peaks within 5 kb of the transcription start site, averaged over public experiments; at most 1,000 genes are listed

Genes ranked by mean peak score (1000):
GPR39, MST1L, GOLT1A, MTRNR2L8, SRI, TUBB2B, AMBP, SGK2, FGFR4, RETSAT, HAVCR1, ECT2, ELF3, MGLL, TUBA4B, TUBA4A, STK16, GLB1L, SLC1A7, MTRNR2L2, MSH3, DHFR, GCNT3, SMAD7, TOM1L1,
SLC22A2, TLE4, TTLL6, SLC4A2, CDK5, LAMB1, AGRN, ERLN, ELAPOR1, SLC2A4RG, LIME1, ACSM3, SH3TC1, SEL1L, RHOB, RAD54B, FSBP, MTRNR2L1, FBXO17, ZNF44, ID1, COQ10B, SP3, IRF2BP1, LFNG,
IL36R, PRRT1B, GAL3ST1, HGD, GGT1, NSFL1C, PARD6B, TRNP1, CELA3A, PIGR, ARHGAP24, ISOC2, H2BC4, H2AC6, RTN4, PSMC3, IL17RE, UPP1, CREB3L2, HNF1A, TRAPPC6B, PNN, TYW3, CRYZ, CDC6,
RASSF7, LMNTD2, SQSTM1, NR5A2, SLC34A1, ZC3H7A, GATAD2B, ENO1, HNRNPC, NRL, LRRC37A3, DCAF11, ZNF823, GOT1, BCAS1, ARRDC4, LAD1, PAK4, GARS1, SNTB1, PCBD1, PER1, KLHDC7A, BCL2L1, P4HB,
ZNF799, ID2, YJU2B, EIF2AK3, VWA1, MGAT4B, CYP2C18, PDZK1, LRCH4, FBXO24, NEURL3, AGFG2, SP2, GLYCTK, RAB5B, RAI14, WDR97, MAF1, SOD2, SP1, MAP2K6, POLR2J3, DOLPP1, CES4A, MMAA,
KAT7, CNKSR3, H2AZ2, SLMAP, CIC, RFX1, TFDP2, TMPPE, GLB1, RFESD, DNM2, UNC5CL, TSPO2, SLAIN1, PAX2, CAMTA1, MSH5, CLIC1, CLCF1, UBALD2, SAMD4A, RPH3AL, ARHGEF10L, CCDC198, ZNF367,
ATP5MC1, USP3, RGPD1, ARHGAP19, TUBB4B, ZNF687, COQ8A, RGPD2, TMEM91, B9D2, SLX1B, SLX1A, BOLA2B, BOLA2, MYL11, GTF2IRD2B, KCNH6, MRPL15, KIFC3, PAX8, DCDC2, SHH, BOLA2-SMG1P6, ELF1, GOLPH3L,
ZNF8, SIRT2, NFKBIB, PFKP, CHST3, HOGA1, PSPN, ALKBH7, KHSRP, TBXAS1, CELA3B, CNOT1, COX19, KPNB1, AP2A1, ZBTB38, G3BP1, TEPSIN, NDUFAF8, PSPH, CCT6A, TOM1L2, DRC3, TMEM60, PHTF2,
WBP1, INO80B, CAV2, MPV17L2, YWHAQ, STIP1, LPP, TSKS, LENG1, POLR2J2, PROSER3, HSPB6, HMGCS1, ERBB2, ANP32E, FBXO31, MAP1LC3B, LRRC31, KAT6B, TDRKH, HMGCR, EIF4A1, GATAD2A, RBM42, VCP,
RTKN, EVA1B, UBE2C, CYTH2, KMT5C, NARF, MIOS, RFX5, TOP2A, CDC42EP4, KDM4B, CENPA, ZBTB32, SLC25A45, FRMD8, TBC1D10B, NUMB, ZNF441, ZNF143, GLIS2, TOMM40, CNOT3, SPSB3, MXD1, ACAP2,
ITIH2, TLCD1, SPTLC2, NEK8, SPAG7, PSMD3, SLC51B, CDH16, YIF1A, TMEM151A, NFYC, TRAPPC6A, BLOC1S3, TPCN1, APOH, RNF13, NFE2L2, CYP3A5, ENSA, RAB11B, PMF1-BGLAP, PMF1, ANKHD1-EIF4EBP3, ANKHD1, PDK2,
CUEDC1, HBP1, BCAS3, COX14, PPIA, EVI5L, PITPNM1, POLR3F, DZANK1, RPN2, MROH8, CCDC192, SHC1, CKS1B, C10orf62, HNF1B, NLK, TCF19, CCHCR1, STT3A, MTMR12, FAM3C, TOB1, PANK2, SVIL,
OSBP, KDM4A, SLC25A28, RBM27, LAPTM4A, DNAAF3, NAA60, PRODH2, ATG9B, ABCB8, GLIS3, HOXA11, STIL, ZNF775, WDR62, THAP8, SLC25A42, SRGAP2, RUMY1, ATP5F1B, DNMT3B, PPP2R5A, SKA2, PRR11, MXI1,
CDC37L1, PLEKHA3, FKBP7, GLRX5, SACK1D, FAAP24, CEP89, POLG, PACSIN2, CDK5RAP3, RNF5, AGPAT1, ZFAND4, B2M, TYK2, RWDD1, CDC42SE2, TTBK2, TSBP1, UNK, H3-3B, DRC10, FCRLA, MSANTD4, PRRC2B,
FBXO5, FRG2C, PPFIBP2, CMC2, ZBBX, METTL13, ACTL6A, ERRFI1, CALR3, C19orf44, FARP2, ATG9A, ANKZF1, ZBTB3, MAMDC2, CNPY3, ADCY6, PITX3, HOXA3, GBF1, TTC9C, HNRNPUL2, HNRNPL, ARAP1, TRIM55,
NFATC2IP, ZSWIM1, LOC100421372, HSPA14, CDNF, AK2, ZBTB5, UEVLD, RPS6KA5, DGLUCY, PTP4A1, ARID4A, SARS2, MRPS12, LOC102724951, LOC102724843, LOC102724219, YJU2, RRM2, TMEM45A, TRAF2, HYCC1, NICN1, ZNF574, PNKP,
SLC2A8, FOXJ1, LOC389831, NUDT2, KIF24, PCNX3, MAP3K11, CBX5, XRCC6, DESI1, RAB4B, MIA, BCO1, ACAT2, INAVA, TMEM53, ARMH1, MAMSTR, SPINK1, GRK6, MYRF, OPA3, NUCB2, SEMA4G, ABLIM1,
SMIM14, ZSWIM4, TOM1, HNRNPUL1, SRC, SLC35E2A, LRRC45, CENPX, PRKACA, KLB, DNAJB5, HOMEZ, CBLIF, DUSP6, TMEM160, PDXP, ZNF212, UNG, ALKBH2, NFE2L1, ENTPD5, BBOF1, ZNF564, MSMO1, RBM15,
KATNB1, CEP164, TANK, HNRNPA1, DAZAP2, AKTIP, ZNF77, ZNF329, ABHD2, HGS, ARL16, PRICKLE3, TESK2, ATP5IF1, MTFR2, FRYL, JUP, GALM, SPAG8, HINT2, SFXN5, EHBP1, DDAH1, NEMP1, HK3,
WBP1L, TNRC6B, RUVBL1, KCNAB2, RSPH14, RAB36, PRR5, ASF1B, CCNL2, HSP90B1, SYVN1, SPRYD3, UNC79, BTBD7, FOXN2, LMAN2, HLA-E, SCOC, NCDN, KIAA0319L, BCAR1, NPAS4, SYNPO, SEC31A, LOC101927572,
ALKBH6, COPZ1, COPS7B, GPR84, APOC1, FGA, WASF2, PC, SARNP, ORMDL2, SPC25, MORF4L2, FDPS, CANX, TRIP10, GPR108, GOLGB1, ATF7-NPFF, ATF7, CYB5A, SPDYE14, SPDYE10, TROAP, STAP2, MPND,
COA3, CNTD1, PCLAF, RNF225, RALGPS2, VAV2, TBCB, DCTN4, HMGB1, PDE6D, PCF11, PODNL1, DCAF15, ARL6IP1, CDKN3, ZNF443, TMX2, MED19, IL33, PRADC1, CCT7, C10orf143, BAZ1B, PHLDB2, RIT1,
HLA-B, CDC25C, MLEC, CX3CL1, MAP3K3, IFT27, TCERG1, DSCAML1, PRDM10, VLDLR, PGAP2, RAB33B, RUMY3, C7orf57, YPEL2, PPM1B, DCUN1D4, RNF103-CHMP3, RMND5A, COQ7, KLHDC10, VBP1, SLC25A25, SH3GL1, NAIF1,
CHAF1A, CSTF1, AURKA, JPT1, GTF2IRD2, BAIAP2L2, FLAD1, RAP2A, PDIA4, MTMR4, CHCHD6, TEDC1, CRIP1, RAB3A, PSMC4, KAT8, NUPR1, EVA1A, SSR3, FAM53C, ATP13A3, ARAF, DENND3, SAMD4B, PWWP2A,
IBTK, POLR2I, OVOL3, DCAF7, DDOST, LGR4, H2AX, MIA2, ZNF875, PKHD1, DYNLL1, KCNJ13, ZBED11, FAM117A, USP53, FARSA, CALR, GTF2H2C_2, HERPUD2, PMS2, AIMP2, ANKRD39, S100A16, KMT5A, AHCYL1,
UGT1A3, S100A14, PDXDC1, PRR14, PAF1, KIF1B, GRB7, CBX8, INTS4, KRI1, CDKN2D, TMEM97, CCDC61, SOAT1, NHSL1, ZSCAN20, CNEP1R1, PABPN1, BTN2A1, SERTAD1, BMAL1, BCAR3, PRMT1, WDTC1, UBE2H,
ZC3HC1, APOL1, LRATD2, CNNM2, TRIM26, TIMM50, PGP, BRICD5, TMEM94, SFPQ, STAT3, GET3, PRPF40A, ARL6IP6, TMEM72, IHH, LIMS1, BZW2, ANKMY2, PXMP4, ELMO2, VIRMA, KCTD7, MAP4, PTBP1,
WDR45, C5orf15, VPS26B, NCAPD3, CASTOR2, RGS3, SUPV3L1, ILF2, SHKBP1, WDR81, UVRAG, GTF2H2C, KIF12, PPP2R1A, CCNP, FYN, JOSD1, GTPBP1, ZMIZ1, PGD, CKS2, ARSL, SNRPD2, QPCTL, IVD,
FTL, TXNIP, HDAC4, CENPF, SRGAP2C, RAP2B, RUMY2, MSH2, KANSL2, PPP2R5C, SLC44A3, BET1, RHOQ, ATP6V1E2, ARHGEF28, MYH10, CDK7, PAIP2B, CEP152, XKR7, FAM117B, SEMA6A, PRMT5, TPX2, XKR9,
LACTB2, BTN2A2, IARS1, STAT1, PPP6R3, TRAFD1, STK40, DPP4, PHF5A, ACO2, MKLN1, MATCAP2, ZNF680, SIN3A, NGDN, USF3, MVK, HLTF, SRGAP2B, RUMY4, NSDHL, CETN2, C11orf86, SLC39A1, RBM14-RBM4,
RBM14, MTR, CYP2W1, RERE, PLXNB1, KANSL1, H3C15, H3C14, H2AC19, H2AC18, CP, HAUS5, CEP131, SENP8, CKAP2L, ZMYM5, HIBADH, TMEM9, PNPO, CENPBD1P, KMT2E, MYH9, MOSPD3, CKAP5, RPLP0,
PPP2R5D, TSACC, CCT3, ZNHIT1, PLOD3, TCF3, RPL27, LYRM1, DCUN1D3, SIRT4, ETF1, TACC2, TDRD7, HSPA5, ZSWIM3, ACOT8, ANAPC15, NUF2, SLC25A30, FBRS, XTBD1, PAN2, IL23A, SLC25A19, PEX6,
WBP4, ZNF652, TPD52L2, ABHD16B, PLEKHA8, HNF4G, MNS1, ALG14, BRIP1, KANSL3, GTF2H2, FER1L5, DMTN, POLD2, MVD, MRPS23, OS9, LOC102723360, HLA-A, HMGB2, SERPINH1, AKR1C4, GLO1, SASH1, RNF31,
PSME2, STARD3NL, BNIP3, TMEM141, RRP9, PRR5-ARHGAP8, PARP3, DDX50, SLC35E2B, PCNT, C21orf58, MRPL34, DDA1, AURKAIP1, PIK3R4, STAU1, IMMP1L, ELP4, TICRR, MACO1, UBE2F, ZNF555, PPWD1, CENPK, TRIM46,
KRTCAP2, CHCHD2, IL1R1, USP43, GTF3C5, ACMSD, XPO1, PPP4R3B, DENR, CDC20, FAR1, HDGFL2, USP32, THADA, MTOR, ATR, ZNF57, NUCLEOLIN, ZC3H6, RAB8A, CALU, ZBTB20, TK1, DSE, TFCP2,
NUCKS1, ANLN, PPP5D1P, CALM3, PES1, IPO13, KMO, PCNA, WDR6, CYCS, UTP18, MBTD1, NUDT4B, NDUFS7, LAMB3, UGT3A1, IQCH, DYRK1B, AAGAB, TMEM218, HLA-C, KCNJ16, CHLSN, NCOA2, NOL6,
FAM110A, TSN, DROSHA, C5orf22, SLC20A2, FDXR, UGP2, KCTD2, ATP5PD, SLC33A1, KIFC1, ZNF138, SIX4, HSF2, DDX39A, CLYBL, NASP, RPEL1, OGDH, UBE2T, DNAJB12, CFAP20, ANKS4B, ULK4, WARS2,
RNF111, PIK3R3, SWSAP1, PCYOX1L, CDIPT, GSTO2, PPP1R3F, RUVBL2, GYS1, PRKCI, PRDX1, HSCB, CHEK2, PHF1, PMVK, NCOA5, GGCT, CGGBP1, PLEKHG7, FOXJ3, IFNGR2, TGIF1, FAAP20, SUPT5H, MCM3,
CENPM, EPS15, FER, DPP3, PLA1A, SDSL, HSD17B2, CD74, WHAMM, FSD2, ZWINT, FBXO46, PMM1, EYA3, TM4SF1, DBP, METTL24, SRPRA, FASTKD4, PHPT1, MAMDC4, SCYL3, PPP1R12B, MZT1, BORA,
USHBP1, TSPYL1, BABAM1, SRSF6, CDV3, ATG101, HAPSTR1, FDFT1, EHF, CDK19, ANP32A, AMD1, USP1, TMEM70, HNRNPR, ELOC, LCA5, FAM228B, PSMA5, ALDH4A1, TRIM68, USPL1, IFT52, DNAAF9, GSK3B
